Organism: Homo sapiens
Source: miEAA, GO Annotations indirect mature

microRNAs (150):
- hsa-let-7b-5p
- hsa-let-7i-5p
- hsa-miR-1-3p
- hsa-miR-105-5p
- hsa-miR-106a-5p
- hsa-miR-106b-5p
- hsa-miR-1226-3p
- hsa-miR-1227-3p
- hsa-miR-124-3p
- hsa-miR-1270
- hsa-miR-1287-5p
- hsa-miR-1292-3p
- hsa-miR-1304-3p
- hsa-miR-130b-3p
- hsa-miR-137-3p
- hsa-miR-139-3p
- hsa-miR-148b-3p
- hsa-miR-150-5p
- hsa-miR-15a-5p
- hsa-miR-15b-5p
- hsa-miR-16-5p
- hsa-miR-17-5p
- hsa-miR-186-3p
- hsa-miR-190a-3p
- hsa-miR-193b-3p
- hsa-miR-193b-5p
- hsa-miR-195-5p
- hsa-miR-197-3p
- hsa-miR-1976
- hsa-miR-19a-3p
- hsa-miR-19b-3p
- hsa-miR-20a-5p
- hsa-miR-20b-5p
- hsa-miR-218-5p
- hsa-miR-22-3p
- hsa-miR-224-5p
- hsa-miR-24-3p
- hsa-miR-26a-5p
- hsa-miR-26b-5p
- hsa-miR-302a-3p
- hsa-miR-302b-3p
- hsa-miR-302c-3p
- hsa-miR-302d-3p
- hsa-miR-302e
- hsa-miR-3155a
- hsa-miR-3155b
- hsa-miR-3159
- hsa-miR-3161
- hsa-miR-3170
- hsa-miR-323a-3p
- hsa-miR-326
- hsa-miR-329-3p
- hsa-miR-330-5p
- hsa-miR-331-3p
- hsa-miR-342-3p
- hsa-miR-34a-5p
- hsa-miR-362-3p
- hsa-miR-3714
- hsa-miR-371a-5p
- hsa-miR-371b-5p
- hsa-miR-372-3p
- hsa-miR-372-5p
- hsa-miR-373-3p
- hsa-miR-373-5p
- hsa-miR-378j
- hsa-miR-383-3p
- hsa-miR-3921
- hsa-miR-3941
- hsa-miR-3943
- hsa-miR-410-3p
- hsa-miR-424-5p
- hsa-miR-4252
- hsa-miR-4279
- hsa-miR-4284
- hsa-miR-4313
- hsa-miR-4438
- hsa-miR-4446-5p
- hsa-miR-4524a-5p
- hsa-miR-4524b-5p
- hsa-miR-4531
- hsa-miR-4653-5p
- hsa-miR-466
- hsa-miR-4667-5p
- hsa-miR-4672
- hsa-miR-4682
- hsa-miR-4700-5p
- hsa-miR-4722-3p
- hsa-miR-4728-3p
- hsa-miR-4731-3p
- hsa-miR-4733-3p
- hsa-miR-4740-3p
- hsa-miR-4755-5p
- hsa-miR-4772-3p
- hsa-miR-4789-3p
- hsa-miR-4793-3p
- hsa-miR-4801
- hsa-miR-484
- hsa-miR-497-5p
- hsa-miR-5003-5p
- hsa-miR-5006-3p
- hsa-miR-503-5p
- hsa-miR-505-3p
- hsa-miR-508-5p
- hsa-miR-513b-3p
- hsa-miR-519d-3p
- hsa-miR-520a-3p
- hsa-miR-520b-3p
- hsa-miR-520c-3p
- hsa-miR-520d-3p
- hsa-miR-520e-3p
- hsa-miR-520g-3p
- hsa-miR-520h
- hsa-miR-526b-3p
- hsa-miR-542-3p
- hsa-miR-548an
- hsa-miR-550b-2-5p
- hsa-miR-5571-5p
- hsa-miR-603
- hsa-miR-6074
- hsa-miR-6083
- hsa-miR-616-5p
- hsa-miR-619-5p
- hsa-miR-620
- hsa-miR-637
- hsa-miR-646
- hsa-miR-6504-3p
- hsa-miR-6507-5p
- hsa-miR-670-5p
- hsa-miR-6727-3p
- hsa-miR-6747-3p
- hsa-miR-6778-3p
- hsa-miR-6819-3p
- hsa-miR-6838-5p
- hsa-miR-6839-5p
- hsa-miR-6855-5p
- hsa-miR-6869-5p
- hsa-miR-6877-3p
- hsa-miR-6890-3p
- hsa-miR-7151-3p
- hsa-miR-7155-5p
- hsa-miR-766-3p
- hsa-miR-7703
- hsa-miR-7853-5p
- hsa-miR-8075
- hsa-miR-8089
- hsa-miR-8485
- hsa-miR-92a-3p
- hsa-miR-93-5p
- hsa-miR-98-5p
- hsa-miR-99b-5p

microRNA set: negative regulation of mitotic nuclear division (GO:0045839)
